Phenotype: Flat occiput
Species: Homo sapiens
Database: Human Phenotype Ontology gene annotations
Description: Reduced convexity of the occiput (posterior part of skull).
Identifier: HP:0005469
Synonyms: Flat posterior cranium; Posterior flattening of the skull
Parent terms: is a Abnormal shape of the occiput

Genes with this phenotype in their diseases (67):
- ADSL (adenylosuccinate lyase): Adenylosuccinate lyase deficiency (ORPHA:46, very frequent)
- AMER1 (APC membrane recruitment protein 1): Osteopathia striata-cranial sclerosis syndrome (ORPHA:2780, frequent)
- ASPM (assembly factor for spindle microtubules): microcephaly 5, primary, autosomal recessive (OMIM:608716, 1/6)
- CTNNB1 (catenin beta 1): Osteopathia striata-cranial sclerosis syndrome (ORPHA:2780, frequent)
- CYP27B1 (cytochrome P450 family 27 subfamily B member 1): Hypocalcemic vitamin D-dependent rickets (ORPHA:289157, very frequent); vitamin D-dependent rickets, type 1A (OMIM:264700)
- CYP2R1 (cytochrome P450 family 2 subfamily R member 1): Hypocalcemic vitamin D-dependent rickets (ORPHA:289157, very frequent); vitamin D hydroxylation-deficient rickets, type 1B (OMIM:600081)
- DPM1 (dolichyl-phosphate mannosyltransferase subunit 1, catalytic): congenital disorder of glycosylation type 1E (OMIM:608799); DPM1-CDG (ORPHA:79322, occasional)
- EHMT1 (euchromatic histone lysine methyltransferase 1): Kleefstra syndrome due to 9q34 microdeletion (ORPHA:96147, very frequent)
- ERF (ETS2 repressor factor): Chitayat syndrome (OMIM:617180, 1/6)
- EZH2 (enhancer of zeste 2 polycomb repressive complex 2 subunit): Weaver syndrome (OMIM:277590, 2/3)
- FEM1B (fem-1 homolog B): neurodevelopmental disorder with behavioral, ear, and skeletal abnormalities (OMIM:621263, 1/1)
- FGFR2 (fibroblast growth factor receptor 2): Beare-Stevenson cutis gyrata syndrome (OMIM:123790, 1/1)
- FIG4 (FIG4 phosphoinositide 5-phosphatase): Yunis-Varon syndrome (OMIM:216340, 1/1)
- HK1 (hexokinase 1): neurodevelopmental disorder with visual defects and brain anomalies (OMIM:618547, 1/7)
- IL11RA (interleukin 11 receptor subunit alpha): craniosynostosis and dental anomalies (OMIM:614188, 1/4)
- INPPL1 (inositol polyphosphate phosphatase like 1): Opsismodysplasia (ORPHA:2746, frequent)
- JKAMP (JNK1/MAPK8 associated membrane protein): neurodevelopmental disorder with seizures and impaired intellectual and language development (OMIM:621533, 1/1)
- KDM2B (lysine demethylase 2B): neurodevelopmental disorder with congenital cardiac defects and variable renal and ocular abnormalities (OMIM:621474, 1/1)
- KIF11 (kinesin family member 11): microcephaly with or without chorioretinopathy, lymphedema, or impaired intellectual development (OMIM:152950)
- MAN1B1 (mannosidase alpha class 1B member 1): MAN1B1-CDG (ORPHA:397941, very rare); Rafiq syndrome (OMIM:614202, 1/8)
- MAN2B1 (mannosidase alpha class 2B member 1): alpha-mannosidosis (OMIM:248500)
- MCTP2 (multiple C2 and transmembrane domain containing 2): Distal deletion 15q syndrome (ORPHA:1596, frequent)
- METTL23 (methyltransferase 23, arginine): intellectual developmental disorder, autosomal recessive 44 (OMIM:615942, 3/3)
- NEUROG1 (neurogenin 1): cranial dysinnervation disorder, congenital, with absent corneal reflex and developmental delay (OMIM:620469, 2/2)
- OCA2 (OCA2 melanosomal transmembrane protein): Angelman syndrome due to maternal 15q11q13 deletion (ORPHA:98794, frequent)
- OCRL (OCRL inositol polyphosphate-5-phosphatase): Oculocerebrorenal syndrome of Lowe (ORPHA:534, occasional)
- OTUD6B (OTU deubiquitinase 6B): intellectual developmental disorder with dysmorphic facies, seizures, and distal limb anomalies (OMIM:617452); Early-onset seizures-distal limb anomalies-facial dysmorphism-global developmental delay syndrome (ORPHA:505237, frequent)
- PAN2 (poly(A) specific ribonuclease subunit PAN2): developmental delay with variable cardiac and renal congenital anomalies and dysmorphic facies (OMIM:621384, 1/5)
- PEX1 (peroxisomal biogenesis factor 1): peroxisome biogenesis disorder 1A (Zellweger) (OMIM:214100); Zellweger syndrome (ORPHA:912, frequent)
- PEX10 (peroxisomal biogenesis factor 10): Zellweger syndrome (ORPHA:912, frequent)
- PEX11B (peroxisomal biogenesis factor 11 beta): Zellweger syndrome (ORPHA:912, frequent)
- PEX12 (peroxisomal biogenesis factor 12): Zellweger syndrome (ORPHA:912, frequent)
- PEX13 (peroxisomal biogenesis factor 13): Zellweger syndrome (ORPHA:912, frequent)
- PEX14 (peroxisomal biogenesis factor 14): peroxisome biogenesis disorder 13A (Zellweger) (OMIM:614887, 1/1); Zellweger syndrome (ORPHA:912, frequent)
- PEX16 (peroxisomal biogenesis factor 16): Zellweger syndrome (ORPHA:912, frequent)
- PEX19 (peroxisomal biogenesis factor 19): Zellweger syndrome (ORPHA:912, frequent)
- PEX2 (peroxisomal biogenesis factor 2): Zellweger syndrome (ORPHA:912, frequent)
- PEX26 (peroxisomal biogenesis factor 26): peroxisome biogenesis disorder 7A (Zellweger) (OMIM:614872, 1/1); Zellweger syndrome (ORPHA:912, frequent)
- PEX3 (peroxisomal biogenesis factor 3): Zellweger syndrome (ORPHA:912, frequent)
- PEX5 (peroxisomal biogenesis factor 5): Zellweger syndrome (ORPHA:912, frequent)
- PEX6 (peroxisomal biogenesis factor 6): Zellweger syndrome (ORPHA:912, frequent)
- PIGA (phosphatidylinositol glycan anchor biosynthesis class A): multiple congenital anomalies-hypotonia-seizures syndrome 2 (OMIM:300868, 1/1)
- PPIB (peptidylprolyl isomerase B): osteogenesis imperfecta type 9 (OMIM:259440, 1/1)
- PPP1R21 (protein phosphatase 1 regulatory subunit 21): neurodevelopmental disorder with hypotonia, facial dysmorphism, and brain abnormalities (OMIM:619383, 2/3)
- PPP2R5C (protein phosphatase 2 regulatory subunit B'gamma): Houge-Janssens syndrome 4 (OMIM:621185, 1/24)
- PTCH1 (patched 1): holoprosencephaly 7 (OMIM:610828)
- RALGAPA1 (Ral GTPase activating protein catalytic subunit alpha 1): neurodevelopmental disorder with hypotonia, neonatal respiratory insufficiency, and thermodysregulation (OMIM:618797, 1/4)
- RNU4-2 (RNA, U4 small nuclear 2): neurodevelopmental disorder with hypotonia, brain anomalies, distinctive facies, and absent language (OMIM:620851, 1/50)
- RPS23 (ribosomal protein S23): brachycephaly, trichomegaly, and developmental delay (OMIM:617412, 1/2)
- SATB2 (SATB homeobox 2): SATB2-associated syndrome due to a chromosomal rearrangement (ORPHA:251028, occasional)
- SETD1B (SET domain containing 1B, histone lysine methyltransferase): intellectual developmental disorder with seizures and language delay (OMIM:619000, 1/2)
- SH3PXD2B (SH3 and PX domains 2B): Frank-Ter Haar syndrome (OMIM:249420)
- SLC25A12 (solute carrier family 25 member 12): developmental and epileptic encephalopathy, 39 (OMIM:612949, 1/2)
- SLC34A3 (solute carrier family 34 member 3): hereditary hypophosphatemic rickets with hypercalciuria (OMIM:241530)
- SLC35A1 (solute carrier family 35 member A1): SLC35A1-congenital disorder of glycosylation (OMIM:603585)
- SNRPN (small nuclear ribonucleoprotein polypeptide N): Prader-Willi syndrome due to translocation (ORPHA:177907, occasional)
- SYNE1 (spectrin repeat containing nuclear envelope protein 1): Autosomal recessive myogenic arthrogryposis multiplex congenita (ORPHA:319332, occasional)
- TAF1 (TATA-box binding protein associated factor 1): intellectual developmental disorder, X-linked, syndromic 33 (OMIM:300966, 1/6)
- TMEM70 (transmembrane protein 70): mitochondrial complex V (ATP synthase) deficiency, nuclear type 2 (OMIM:614052)
- TUBB3 (tubulin beta 3 class III): Cortical dysgenesis with pontocerebellar hypoplasia due to TUBB3 mutation (ORPHA:300570, occasional)
- TWIST1 (twist family bHLH transcription factor 1): Sweeney-Cox syndrome (OMIM:617746, 1/2)
- UBE3A (ubiquitin protein ligase E3A): Angelman syndrome (OMIM:105830); Angelman syndrome due to maternal 15q11q13 deletion (ORPHA:98794, frequent); Angelman syndrome due to a point mutation (ORPHA:411511, occasional)
- UBE3B (ubiquitin protein ligase E3B): Oculocerebrofacial syndrome, Kaufman type (ORPHA:2707, very frequent)
- UFC1 (ubiquitin-fold modifier conjugating enzyme 1): neurodevelopmental disorder with spasticity and poor growth (OMIM:618076, 1/8)
- VDR (vitamin D receptor): vitamin D-dependent rickets, type 2A (OMIM:277440)
- WDR73 (WD repeat domain 73): Galloway-Mowat syndrome 1 (OMIM:251300)
- ZIC1 (Zic family zinc finger 1): structural brain anomalies with impaired intellectual development and craniosynostosis (OMIM:618736, 1/9)
